Organism: Mus musculus
Source: CellMarker 2.0
Tissue: Lung
Condition: normal

Marker genes (2):
- Cd200r3 (CD200 receptor 3): experiment (PMID 33599610)
- Fcer1a (Fc receptor, IgE, high affinity I, alpha polypeptide): experiment (PMID 33599610)

Cell type: Basophil, Lung
Cell Ontology: CL:0000767
Papers: Short-term exposure to intermittent hypoxia leads to changes in gene expression seen in chronic pulmonary disease. eLife 2021 (PMID 33599610)
